Disease: Bacterial Keratitis
Species: Rattus norvegicus
Database: Rat Genome Database disease ontology annotations
Description: Bacterial infection of the cornea which can follow from an injury or from wearing contact lenses.
Identifier: DOID:9003321
Parent terms: is a keratitis; is a Bacterial Eye Infections
Child terms with annotated genes: Pseudomonas Aeruginosa Keratitis (11)
Evidence codes: ISO sequence orthology

Genes annotated directly (6):
- Il1r1 (interleukin 1 receptor type 1): ISO PMID:23033384
- Ly96 (lymphocyte antigen 96): ISO PMID:23033384
- Myd88 (MYD88, innate immune signal transduction adaptor): ISO PMID:16926427; ISO PMID:23033384
- Tlr2 (toll-like receptor 2): ISO PMID:16926427; ISO PMID:23841825
- Tlr4 (toll-like receptor 4): ISO PMID:23033384; ISO PMID:23841825
- Tlr5 (toll-like receptor 5): ISO PMID:23033384

Further genes annotated to more specific terms (9):
- Cebpb (CCAAT/enhancer binding protein beta)
- Il10 (interleukin 10)
- Il1rn (interleukin 1 receptor antagonist)
- Mmp9 (matrix metallopeptidase 9)
- Il1b (interleukin 1 beta)
- Il18 (interleukin 18)
- Icam1 (intercellular adhesion molecule 1)
- Tslp (thymic stromal lymphopoietin)
- Il6 (interleukin 6)
